# high-affinity L-ornithine transmembrane transporter activity

Organism: Rattus norvegicus
Source: Gene Ontology annotations
Aspect: molecular function
Evidence codes: ISO sequence orthology

Enables the transfer of L-ornithine from one side of a membrane to the other. In high-affinity transport the transporter is able to bind the solute even if it is only present at very low concentrations.

Genes annotated directly (1):
- Slc7a2 (solute carrier family 7 member 2): enables, ISO

Identifier: GO:0097627
Synonyms: high affinity L-ornithine transmembrane transporter activity
Parent terms: is a L-ornithine transmembrane transporter activity
